Organism: Homo sapiens
Source: Harmonizome dataset HMDB Metabolites of Enzymes
Set type: metabolite
Association: protein-metabolite associations by manual literature curation
Measurement: association by literature curation

Genes (34):
- APOA1 (apolipoprotein A1)
- APOA4 (apolipoprotein A4)
- APOA5 (apolipoprotein A5)
- APOB (apolipoprotein B)
- APOC3 (apolipoprotein C3)
- APOE (apolipoprotein E)
- CD36 (CD36 molecule (CD36 blood group))
- CEL (carboxyl ester lipase)
- CES1 (carboxylesterase 1)
- CETP (cholesteryl ester transfer protein)
- CPT1A (carnitine palmitoyltransferase 1A)
- CPT1B (carnitine palmitoyltransferase 1B)
- CPT2 (carnitine palmitoyltransferase 2)
- DGAT1 (diacylglycerol O-acyltransferase 1)
- DGAT2 (diacylglycerol O-acyltransferase 2)
- LIPA (lipase A, lysosomal acid type)
- LIPC (lipase C, hepatic type)
- LIPE (lipase E, hormone sensitive type)
- LIPF (lipase F, gastric type)
- LIPG (lipase G, endothelial type)
- LPL (lipoprotein lipase)
- MGLL (monoglyceride lipase)
- MOGAT1 (monoacylglycerol O-acyltransferase 1)
- MOGAT2 (monoacylglycerol O-acyltransferase 2)
- MOGAT3 (monoacylglycerol O-acyltransferase 3)
- MTTP (microsomal triglyceride transfer protein)
- P4HB (prolyl 4-hydroxylase subunit beta)
- PLB1 (phospholipase B1)
- PNLIP (pancreatic lipase)
- PNLIPRP1 (pancreatic lipase related protein 1)
- PNLIPRP2 (pancreatic lipase related protein 2 (gene/pseudogene))
- PNPLA3 (patatin like domain 3, 1-acylglycerol-3-phosphate O-acyltransferase)
- PNPLA4 (patatin like domain 4, phospholipase and triacylglycerol lipase)
- SLC27A1 (solute carrier family 27 member 1)

Gene list: TG(18:0/18:3(9Z,12Z,15Z)/18:2(9Z,12Z))
Link: http://www.hmdb.ca/metabolites/HMDB45301
